Organism: Rattus norvegicus
Source: Gene Ontology annotations
Aspect: biological process
Evidence codes: IBA biological aspect of ancestor; IEA electronic annotation; ISO sequence orthology; ISS sequence or structural similarity

Genes annotated directly (5):
- Gpaa1: involved in, IBA; IEA; ISO
- Pigk: involved in, IEA; ISO
- Pigt: involved in, IEA; IBA; ISO
- Pigu: involved in, IEA; ISS; IBA; ISO
- Pigs: involved in, IEA; ISS; IBA; ISO

GO term: attachment of GPI anchor to protein
A transamidation reaction that results in the cleavage of the polypeptide chain and the concomitant transfer of the GPI anchor to the newly formed carboxy-terminal amino acid of the anchored protein. The cleaved C-terminal contains the C-terminal GPI signal sequence of the newly synthesized polypeptide chain.
Identifier: GO:0016255
Parent terms: is a protein maturation; part of GPI anchored protein biosynthesis
